# IER5

Organism: Homo sapiens
Source: miEAA, NPInter mature

microRNAs (74):
hsa-miR-1208, hsa-miR-1231, hsa-miR-1237-3p, hsa-miR-1243, hsa-miR-1283, hsa-miR-1323, hsa-miR-187-3p, hsa-miR-1913, hsa-miR-192-3p, hsa-miR-20b-3p, hsa-miR-2114-3p, hsa-miR-215-5p, hsa-miR-216b-5p, hsa-miR-27a-3p, hsa-miR-27b-3p, hsa-miR-300, hsa-miR-302a-3p, hsa-miR-302b-3p, hsa-miR-302d-3p, hsa-miR-3065-3p, hsa-miR-30a-3p, hsa-miR-30b-3p, hsa-miR-30c-1-3p, hsa-miR-30d-3p, hsa-miR-30e-3p,
hsa-miR-3119, hsa-miR-3140-3p, hsa-miR-3158-3p, hsa-miR-3180-3p, hsa-miR-3181, hsa-miR-3182, hsa-miR-3198, hsa-miR-324-3p, hsa-miR-330-3p, hsa-miR-339-3p, hsa-miR-346, hsa-miR-381-3p, hsa-miR-4254, hsa-miR-4256, hsa-miR-4271, hsa-miR-4280, hsa-miR-4288, hsa-miR-4292, hsa-miR-4309, hsa-miR-4318, hsa-miR-495-3p, hsa-miR-500a-3p, hsa-miR-516b-3p, hsa-miR-518d-3p, hsa-miR-518e-3p,
hsa-miR-518f-3p, hsa-miR-519a-3p, hsa-miR-519b-3p, hsa-miR-519c-3p, hsa-miR-520c-3p, hsa-miR-520d-3p, hsa-miR-522-3p, hsa-miR-523-3p, hsa-miR-524-3p, hsa-miR-526a-5p, hsa-miR-548b-3p, hsa-miR-548d-3p, hsa-miR-548o-3p, hsa-miR-548p, hsa-miR-548u, hsa-miR-618, hsa-miR-630, hsa-miR-632, hsa-miR-654-3p, hsa-miR-6835-3p, hsa-miR-7-1-3p, hsa-miR-7-2-3p, hsa-miR-877-3p, hsa-miR-892a
